Gene set: PMC6949064-aging-11-102579-s001..xlsx-MR-Unnamed 0 NR3C2
Species: Homo sapiens
Database: Enrichr library Rummagene transcription factors
Study: PMC6949064
Set type: gene sets mined from supplementary tables of open-access papers
Resource: https://rummagene.com/

Genes (45):
- NR3C2 (nuclear receptor subfamily 3 group C member 2)
- ENO1 (enolase 1)
- PPARGC1A (PPARG coactivator 1 alpha)
- NR1I3 (nuclear receptor subfamily 1 group I member 3)
- ESR1 (estrogen receptor 1)
- BCL11A (BCL11 transcription factor A)
- PTTG2 (pituitary tumor-transforming 2)
- DIP2C (DIP2 acetate--CoA ligase C (putative))
- PARP1 (poly(ADP-ribose) polymerase 1)
- POGK (pogo transposable element derived with KRAB domain)
- ILF2 (interleukin enhancer binding factor 2)
- SMAD6 (SMAD family member 6)
- LEF1 (lymphoid enhancer binding factor 1)
- EGR1 (early growth response 1)
- KLF9 (KLF transcription factor 9)
- TCF21 (transcription factor 21)
- HMGA1 (high mobility group AT-hook 1)
- TARBP1 (tRNA guanosine 2 -O-methyltransferase TARBP1)
- NR1H4 (nuclear receptor subfamily 1 group H member 4)
- MAF (MAF bZIP transcription factor)
- FOXM1 (forkhead box M1)
- TCEA2 (transcription elongation factor A2)
- YEATS2 (YEATS domain containing 2)
- LDB2 (LIM domain binding 2)
- E2F3 (E2F transcription factor 3)
- PHF21A (PHD finger protein 21A)
- TFAP2A (transcription factor AP-2 alpha)
- NR0B2 (nuclear receptor subfamily 0 group B member 2)
- PTTG3P (pituitary tumor-transforming 3, pseudogene)
- AR (androgen receptor)
- HLF (HLF transcription factor, PAR bZIP family member)
- ARID3A (AT-rich interaction domain 3A)
- PITX1 (paired like homeodomain 1)
- SOX4 (SRY-box transcription factor 4)
- EZH2 (enhancer of zeste 2 polycomb repressive complex 2 subunit)
- EHMT2 (euchromatic histone lysine methyltransferase 2)
- PTTG1 (PTTG1 regulator of sister chromatid separation, securin)
- E2F8 (E2F transcription factor 8)
- MCM2 (minichromosome maintenance complex component 2)
- GTF2IRD1 (GTF2I repeat domain containing 1)
- HMGB2 (high mobility group box 2)
- POLR3C (RNA polymerase III subunit C)
- NR1I2 (nuclear receptor subfamily 1 group I member 2)
- TRIP13 (thyroid hormone receptor interactor 13)
- SEC14L2 (SEC14 like lipid binding 2)
